Organism: Danio rerio
Source: FishEnrichr library GO Biological Process GeneRIF Predicted zscore
Set type: genes predicted for the term from their co-expression with genes already linked to it

Genes (136):
- jmjd6 (jumonji domain containing 6, arginine demethylase and lysine hydroxylase)
- hdac1 (histone deacetylase 1)
- mapk14a (mitogen-activated protein kinase 14a)
- ccne1 (cyclin E1)
- aurka (aurora kinase A)
- tmprss4a (transmembrane serine protease 4a)
- snai1a (snail family zinc finger 1a)
- cdt1 (chromatin licensing and DNA replication factor 1)
- nipblb (NIPBL cohesin loading factor b)
- ccnb1 (cyclin B1)
- avd (avidin)
- cdk2 (cyclin dependent kinase 2)
- smarca4a (SWI/SNF related BAF chromatin remodeling complex subunit ATPase 4a)
- ncapd2 (non-SMC condensin I complex, subunit D2)
- mych (myelocytomatosis oncogene homolog)
- dvl2 (dishevelled segment polarity protein 2)
- ddx39ab (DExD-box helicase 39Ab)
- atp2b1a (ATPase plasma membrane Ca2+ transporting 1a)
- ccnb2 (cyclin B2)
- tor1 (torsin family 1)
- pard6gb (par-6 family cell polarity regulator gamma b)
- apela (apelin receptor early endogenous ligand)
- vrtn (vertebrae development associated)
- cyp11a1.1 (cytochrome P450 family 11 subfamily A member 1, tandem duplicate 1)
- id1 (inhibitor of DNA binding 1, HLH protein)
- porcnl (porcupine O-acyltransferase like)
- tjp3 (tight junction protein 3)
- slc16a3b (solute carrier family 16 member 3b)
- brd2a (bromodomain containing 2a)
- acvr1l (activin A receptor, type 1 like)
- mylipa (myosin regulatory light chain interacting protein a)
- esco2 (establishment of sister chromatid cohesion N-acetyltransferase 2)
- cxcr4a (C-X-C motif chemokine receptor 4a)
- ctcf (CCCTC-binding factor (zinc finger protein))
- brca2 (BRCA2 DNA repair associated)
- chd8 (chromodomain helicase DNA binding protein 8)
- vangl2 (VANGL planar cell polarity protein 2)
- caprin2 (caprin family member 2)
- asb11 (ankyrin repeat and SOCS box containing 11)
- snu13b (SNU13 homolog, small nuclear ribonucleoprotein b (U4/U6.U5))
- eif4ebp3l (eukaryotic translation initiation factor 4E binding protein 3, like)
- her5 (hairy-related 5)
- ninl (ninein-like)
- aspm (assembly factor for spindle microtubules)
- cnp (2',3'-cyclic nucleotide 3' phosphodiesterase)
- ryk (receptor like tyrosine kinase)
- hcfc1a (host cell factor C1a)
- nanog (nanog homeobox)
- pak4 (p21 protein (Cdc42/Rac)-activated kinase 4)
- grhl3 (grainyhead like transcription factor 3)
- epb41l5 (erythrocyte membrane protein band 4.1 like 5)
- znf574 (zinc finger protein 574)
- fgfr1a (fibroblast growth factor receptor 1a)
- dnmt1 (DNA methyltransferase 1)
- stm (starmaker)
- ctnnb2 (catenin, beta 2)
- gna13b (G protein subunit alpha 13b)
- nolc1 (nucleolar and coiled-body phosphoprotein 1)
- cdk9 (cyclin dependent kinase 9)
- elavl1a (ELAV like RNA binding protein 1a)
- nucleolin (nucleolin multifunctional protein)
- pias4a (protein inhibitor of activated STAT, 4a)
- sox3 (SRY-box transcription factor 3)
- chd7 (chromodomain helicase DNA binding protein 7)
- slc25a25a (solute carrier family 25 member 25a)
- gspt1l (G1 to S phase transition 1, like)
- tbx16 (T-box transcription factor 16)
- pip5k1aa (phosphatidylinositol-4-phosphate 5-kinase, type I, alpha, a)
- cnot8 (CCR4-NOT transcription complex, subunit 8)
- gdf9 (growth differentiation factor 9)
- spns1 (SPNS lysolipid transporter 1, lysophospholipid)
- smyd5 (SMYD family member 5)
- ctnna1 (catenin alpha 1)
- vgll4l (vestigial like 4 like)
- lpar2b (lysophosphatidic acid receptor 2b)
- slc43a1a (solute carrier family 43 member 1a)
- mid1ip1l (MID1 interacting protein 1, like)
- micall2a (mical-like 2a)
- cdc25b (cell division cycle 25B)
- llgl1 (LLGL scribble cell polarity complex component 1)
- prmt6 (protein arginine methyltransferase 6)
- sall4 (spalt-like transcription factor 4)
- desi2 (desumoylating isopeptidase 2)
- lmo7b (LIM domain 7b)
- unga (uracil DNA glycosylase a)
- ror2 (receptor tyrosine kinase-like orphan receptor 2)
- pcna (proliferating cell nuclear antigen)
- axin1 (axin 1)
- cdh1 (cadherin 1, type 1, E-cadherin (epithelial))
- anln (anillin, actin binding protein)
- med24 (mediator complex subunit 24)
- pou5f3 (POU domain, class 5, transcription factor 3)
- etv4 (ETS variant transcription factor 4)
- vox (ventral homeobox)
- ssrp1a (structure specific recognition protein 1a)
- rarab (retinoic acid receptor, alpha b)
- dkc1 (dyskerin pseudouridine synthase 1)
- gdf3 (growth differentiation factor 3)
- bmp15 (bone morphogenetic protein 15)
- sox11b (SRY-box transcription factor 11b)
- sox19b (SRY-box transcription factor 19b)
- uhrf1 (ubiquitin-like with PHD and ring finger domains 1)
- ahctf1 (AT-hook containing transcription factor 1)
- racgap1 (Rac GTPase activating protein 1)
- tdgf1 (teratocarcinoma-derived growth factor 1)
- tnpo2a (transportin 2a)
- plk1 (polo-like kinase 1 (Drosophila))
- micall2b (mical-like 2b)
- asz1 (ankyrin repeat, SAM and basic leucine zipper domain containing 1)
- sox19a (SRY-box transcription factor 19a)
- tbp (TATA box binding protein)
- bmb (brambleberry)
- dtl (denticleless E3 ubiquitin protein ligase adapter)
- plrg1 (pleiotropic regulator 1)
- galnt3 (UDP-N-acetyl-alpha-D-galactosamine:polypeptide N-acetylgalactosaminyltransferase 3 (GalNAc-T3))
- ncaph (non-SMC condensin I complex, subunit H)
- ippk (inositol-pentakisphosphate 2-kinase)
- tp53 (tumor protein p53)
- ajuba (ajuba LIM protein)
- ttk (ttk protein kinase)
- ezh2 (enhancer of zeste 2 polycomb repressive complex 2 subunit)
- ccnd1 (cyclin D1)
- fbl (fibrillarin rRNA 2'-O-methyltransferase)
- ctsba (cathepsin Ba)
- sass6 (SAS-6 centriolar assembly protein)
- llgl2 (LLGL scribble cell polarity complex component 2)
- foxh1 (forkhead box H1)
- rac1a (Rac family small GTPase 1a)
- lnx2b (ligand of numb-protein X 2b)
- sae1 (SUMO1 activating enzyme subunit 1)
- akap12b (A-kinase anchoring protein 12b)
- epcam (epithelial cell adhesion molecule)
- irag2 (inositol 1,4,5-triphosphate receptor associated 2)
- elovl7b (ELOVL fatty acid elongase 7b)
- rbpja (recombination signal binding protein for immunoglobulin kappa J region a)
- smad5 (SMAD family member 5)

Gene set: axis specification (GO:0009798)
